Organism: Homo sapiens
Source: DSigDB
Evidence: PubChem bioassay activity

Targets (1):
- ESR1 (estrogen receptor 1): Potency 57.097 uM

Compound: POTASSIUM PERCHLORATE
